# Regulation of p38-alpha and p38-beta

Organism: Homo sapiens
Source: Harmonizome dataset PID Pathways
Set type: pathway
Association: protein-pathway associations from curated pathways
Measurement: association by literature curation

Genes (30):
SRC, DUSP16, MAP2K3, MAPK14, LYN, RALB, MAP3K3, MAP2K6, YES1, MAPK11, MAP2K4, CCM2, RAC1, HCK, LCK, DUSP8, RIPK1, TAB1, BLK, PAK1, DUSP1, FYN, PAK2, DUSP10, TRAF6,
CDC42, PAK3, FGR, RALA, MAP3K12

Link: http://public.ndexbio.org/#/network/3062ca15-6195-11e5-8ac5-06603eb7f303
